GO term: amyloid-beta clearance
Species: Xenopus laevis
Database: Gene Ontology annotations
Description: The process in which amyloid-beta is removed from extracellular brain regions by mechanisms involving cell surface receptors.
Identifier: GO:0097242
Synonyms: beta-amyloid clearance
Parent terms: is a multicellular organismal process
Aspect: biological process
Evidence codes: IEA electronic annotation

Genes annotated directly (2):
- ide.L (insulin degrading enzyme L homeolog): acts upstream of or within, IEA
- ide.S (insulin degrading enzyme S homeolog): acts upstream of or within, IEA
